Organism: Homo sapiens
Source: miEAA, GO Annotations indirect mature

microRNAs (21):
hsa-let-7f-2-3p hsa-miR-1185-1-3p hsa-miR-1185-2-3p hsa-miR-1277-5p hsa-miR-140-5p hsa-miR-190a-3p hsa-miR-26b-5p hsa-miR-32-5p hsa-miR-329-3p hsa-miR-362-3p hsa-miR-3941 hsa-miR-452-5p hsa-miR-4789-3p hsa-miR-4789-5p hsa-miR-5011-5p hsa-miR-5580-3p hsa-miR-587 hsa-miR-603 hsa-miR-8485 hsa-miR-92a-3p hsa-miR-92b-3p

microRNA set: N-acetylneuraminate 7-O(or 9-O)-acetyltransferase activity (GO:0047186)
